Set: P12.p(WBbt:0006900)
Species: Caenorhabditis elegans
Database: WormEnrichr library Anatomic Associations WormBase 2018
Set type: genes associated with an anatomical structure

Genes (14):
- ceh-20 (Homeobox protein ceh-20)
- nhr-25 (Nuclear hormone receptor family member nhr-25)
- sur-2 (Mediator of RNA polymerase II transcription subunit 23)
- egl-5 (Homeobox protein egl-5)
- mig-5 (Segment polarity protein dishevelled homolog mig-5)
- mab-5 (Homeobox protein mab-5)
- mom-2 (Protein mom-2)
- ddb-1 (DNA damage-binding protein 1)
- ect-2 (Protein ECT2)
- cki-1 (Cyclin-dependent kinase inhibitor 1)
- ref-2 (Zinc finger transcription factor ref-2)
- lin-12 (lin-12/Notch intracellular domain)
- eps-8 (SAM domain-containing protein;SH3 domain-containing protein)
- egl-17 (uncharacterized protein)
